LEFT VENTRICULAR END-SYSTOLIC VOLUME
Homo sapiens, Enrichr library GWAS Catalog 2025

Set type: genes mapped to variants associated with a trait
Resource: https://www.ebi.ac.uk/gwas

Genes (9):
- SH2B3 (SH2B adaptor protein 3)
- MTSS1 (MTSS I-BAR domain containing 1)
- PXN (paxillin)
- ALPK3 (alpha kinase 3)
- CCDC141 (coiled-coil domain containing 141)
- CLCNKA (chloride voltage-gated channel Ka)
- BAG3 (BAG cochaperone 3)
- SMARCB1 (SWI/SNF related BAF chromatin remodeling complex subunit B1)
- TTN (titin)
